GO term: splicing factor binding
Species: Gallus gallus
Database: Gene Ontology annotations
Description: Binding to a protein involved in the process of removing sections of the primary RNA transcript to form the mature form of the RNA.
Identifier: GO:1990935
Parent terms: is a protein binding
Aspect: molecular function
Evidence codes: IEA electronic annotation

Genes annotated directly: enables, IEA (5):
RBM14, SF3B4, RBM20, SF3B1, SF3B5
